Organism: Homo sapiens
Source: Harmonizome dataset COMPARTMENTS Text-mining Protein Localization Evidence Scores 2025
Set type: cellular component
Association: protein-cellular component associations from automated text-mining of biomedical literature
Measurement: association by text-mining

Genes (359):
SLC1A5, AGO1, AGO4, DICER1, AGO2, AGO3, CD302, PIWIL4, PIWIL1, DROSHA, GOLPH3, H3-7, H3C13, H3-5, H3C7, H3-4, H3-3B, OXTR, SUV39H1, SRRT, NRDE2, SMARCA2, SIRT2, POLR2G, STC1,
PAPOLB, PAPOLA, PAPOLG, SMARCA4, MYB, RSU1, XRN2, SDE2, MMS19, AHCY, NSG2, HDAC9, SLC10A3, DDX47, CETN1, EXOSC7, EXOSC9, CFTR, POLR2B, ADCY4, DCP2, UPF1, WTIP, MILR1, SERPINB6,
SETD1A, ZFAND1, CENPA, MTREX, AJUBA, SKIC2, NFXL1, ERI1, LIMD1, SF3B1, SIRT1, BCKDHA, DHX38, PITX2, DDB1, POLR2A, PROK2, TUT4, H2BC21, H2AZ1, EXOSC10, POLI, CBX5, H2AC20, H2AC19,
PDE7A, XRN1, ZNF398, PIWIL2, CENPB, ZCCHC7, LGALS4, DIS3, MAT2A, FBP1, PARP16, SSR1, NPR1, ADCY10, RPLP1, MYC, SCARA3, SETD2, HJURP, PKNOX1, EIF4E, HSP90AA1, MAPK4, POMGNT2, TDRD9,
PRDM16, HSP90AB1, DNMT1, ZNF346, TARBP2, SMNDC1, EEF1A1, EBF4, DNAJC22, UPF3A, NCBP1, LGALSL, EIF4G1, TGFBI, ALYREF, IL20RB, TNRC6A, SKP1, SLC35C1, RDM1, AHSA1, HDAC7, TMEM37, PARN, PHGDH,
UPF2, CHD1, LEO1, HDAC1, DNMT3L, ASZ1, TIPRL, ACE2, WDCP, HNMT, HSPA4, HIF1A, DMAP1, MIS18A, STUB1, CBX1, SUPT16H, MAT1A, EXOSC4, GAPDH, SKIC8, HIVEP3, POLR2J, HDAC2, SPOCD1,
HBS1L, PRPF3, OLFM1, EHMT2, HDAC8, AGL, HIVEP2, CENPC, SSRP1, CLRN1, XYLT2, SLC17A2, MIS18BP1, GUSB, PARP3, DGCR8, MORC1, FPGS, CALM3, ZNF79, SUPT5H, SWI5, FBXO2, TUT7, CSDC2,
CHORDC1, EPHB2, PPHLN1, DNMT3B, PLD6, TASOR, RNASE3, KAT2A, MAN2B1, GNL3, SRCAP, KCNH2, REG1A, GTF3C1, DNMT3A, COLEC11, SETDB1, CEBPZ, ADH5, LBR, P4HTM, TNRC6C, DDX42, TFF3, NGLY1,
MTA3, SAP25, XYLT1, DZIP3, ETF1, ADH1A, SUPT4H1, MAF1, PLPP6, NCBP2L, MEI4, GLRX, TAF10, RMDN2, FOLH1, NBR1, OIP5, PTBP3, TGIF1, H4C7, PYDC1, MAGEB2, TEX15, RBP7, CENPN,
EPPIN, STK24, EXOSC1, PDCL2, PID1, CTTNBP2, H4C15, MARCHF6, RBPJ, TOM1, EEF1A2, CBX3, CYP51A1, MED31, DNAJC2, CDC40, MAPKAP1, POLR2D, SLC28A1, GZMM, DZIP1, TERT, EXOSC6, SLCO6A1, CDC20,
FURIN, GTF3A, ST6GALNAC1, SUPT6H, TADA3, RTL5, LSG1, WRN, CUL4A, CUL1, PTGDR, ZBTB43, CALML6, MAG, RBX1, CALML4, CALML5, CALML3, CDC5L, HDAC3, POLR2C, NISCH, IPO8, CREB1, PSMD5,
CWC15, KCNQ1, MORC2, ZKSCAN7, GABARAPL2, RBM8A, MPHOSPH8, SFRP4, PGLYRP2, SUGT1, EXOSC5, ARRB2, OCA2, LSM1, BUB1, MMP10, PNLDC1, GABARAPL1, POLR3D, ZNF12, CUL4B, NCBP2, CHML, PHEX, ALDH4A1,
NEDD8, CENPT, CTDSP2, CHIC1, ADCY8, PRRG1, CANX, SKIC3, FOXRED2, RHNO1, MTR, ADARB1, MAP3K19, EIF4E1B, LY6D, ZNF146, MAEL, INO80C, TBL1X, WT1, PEPD, HPGDS, RNF5, KAT2B, RAD21,
AVPR2, EXOSC8, ELL, RTL1, FKBP2, AATF, PSAT1, MT4, RFX1, IER3, DNAJA1, RIGI, RAB3IL1, EMSY, SSU72, NR2F1, COPS8, RBBP5, ITM2C, PSMD13, INCENP, P3H3, STIP1, DENND2B, DRD1,
DEDD, RBM5, MLEC, CTDP1, PSORS1C2, TCEA1, PRPF39, SMG7, NHERF1

Gene list: Nuclear RNA-directed RNA polymerase complex
A complex required for RNAi mediated heterochromatin assembly. In S. pombe this contains RNA-directed RNA polymerase, a putative helicase and a protein containing a pap25 associated domain. (Gene Ontology, GO_0031380)
Link: http://amigo.geneontology.org/amigo/term/GO:0031380
